oxoglutarate dehydrogenase deficiency
Rattus norvegicus, Rat Genome Database disease ontology annotations

An amino acid metabolic disorder that is characterized by infantile and pediatric onset basal ganglia-associated movement disorders, hypotonia, developmental delays, ataxia, and seizures and that has material basis in homozygous mutation in the oxoglutarate dehydrogenase gene (OGDH) on chromosome 7p13.

Identifier: DOID:0081326
Synonyms: 2-alpha-ketoglutarate dehydrogenase deficiency; 2-ketoglutarate dehydrogenase deficiency; alpha-ketoglutarate dehydrogenase deficiency; ALPHA-KGD DEFICIENCY; OGDHD; OGDH-RELATED DISORDER
Parent terms: is a autosomal recessive disease; is a amino acid metabolic disorder
Evidence codes: ISO sequence orthology

Genes annotated directly (2):
- Dlst (dihydrolipoamide S-succinyltransferase): ISO from ClinVar
- Ogdh (oxoglutarate dehydrogenase): ISO from CTD; ISO from OMIM; ISO from ClinVar PMID:17576681
